Organism: Homo sapiens
Source: Enrichr library BioCarta 2016
Set type: genes taking part in a curated pathway
Resource: http://cgap.nci.nih.gov/Pathways/BioCarta_Pathways

Genes (9):
CCNB1, CCNH, CDK1, CDK7, MNAT1, PTCH1, RASGRF1, SHH, XPO1

Gene set: Sonic Hedgehog Receptor Ptc1 Regulates cell cycle Homo sapiens h ptc1Pathway
